Organism: Homo sapiens
Source: Rat Genome Database disease ontology annotations
Evidence codes: IAGP association of genotype and phenotype

Genes annotated directly (1):
- HEPHL1 (hephaestin like 1): IAGP from ClinVar

Disease: Lichen Planus Follicularis
Identifier: DOID:9001311
Synonyms: Follicular lichen planus tumidus; LICHEN PLANOPILARIS; Lichen planus follicularis tumidus
Parent terms: is a lichen planus
